Gene list: col11a2
Species: Homo sapiens
Database: Harmonizome dataset GeneRIF Biological Term Annotations
Description: collagen, type XI, alpha 2. This gene encodes one of the two alpha chains of type XI collagen, a minor fibrillar collagen. It is located on chromosome 6 very close to but separate from the gene for retinoid X receptor beta. Type XI collagen is a heterotrimer but the third alpha chain is a post-translationally modified alpha 1 type II chain. Proteolytic processing of this type XI chain produces PARP, a proline/arginine-rich protein that is an amino terminal domain. Mutations in this gene are associated with type III Stickler syndrome, otospondylomegaepiphyseal dysplasia (OSMED syndrome), Weissenbacher-Zweymuller syndrome, autosomal dominant non-syndromic sensorineural type 13 deafness (DFNA13), and autosomal recessive non-syndromic sensorineural type 53 deafness (DFNB53). Alternative splicing results in multiple transcript variants. A related pseudogene is located nearby on chromosome 6. [provided by RefSeq, Jul 2009] (NCBI Entrez Gene Database, 1302)
Set type: biological term
Association: gene-biological term associations from literature-supported statements describing functions of genes
Measurement: association by literature curation

Genes (4):
- COL11A2 (collagen type XI alpha 2 chain)
- ERG (ETS transcription factor ERG)
- SP1 (Sp1 transcription factor)
- WNT3 (Wnt family member 3)
